RNA polymerase II-specific DNA-binding transcription factor binding
Homo sapiens, miEAA, miRPathDB GO Molecular function mature

microRNAs (38):
hsa-miR-100-5p, hsa-miR-106b-3p, hsa-miR-1181, hsa-miR-125b-5p, hsa-miR-141-3p, hsa-miR-142-5p, hsa-miR-145-5p, hsa-miR-146a-5p, hsa-miR-149-5p, hsa-miR-155-5p, hsa-miR-15a-5p, hsa-miR-15b-5p, hsa-miR-182-5p, hsa-miR-200a-3p, hsa-miR-200b-3p, hsa-miR-200c-3p, hsa-miR-203a-3p, hsa-miR-205-5p, hsa-miR-206, hsa-miR-21-5p, hsa-miR-22-3p, hsa-miR-221-3p, hsa-miR-222-3p, hsa-miR-2277-5p, hsa-miR-23b-3p,
hsa-miR-2681-5p, hsa-miR-27a-3p, hsa-miR-324-5p, hsa-miR-33a-5p, hsa-miR-34a-5p, hsa-miR-34b-5p, hsa-miR-374a-5p, hsa-miR-423-5p, hsa-miR-429, hsa-miR-4642, hsa-miR-488-5p, hsa-miR-615-3p, hsa-miR-93-3p
